Organism: Homo sapiens
Source: Harmonizome dataset HPO Gene-Disease Associations
Set type: phenotype
Association: gene-phenotype associations by mapping disease genes to disease phenotypes
Measurement: association by data aggregation

Genes (266):
AAAS ABCD1 ABHD12 ADA2 ADK AFG3L2 AIFM1 AIMP1 ALS2 ANO5 ANTXR2 AP4B1 AP5Z1 AR ARHGDIA ASAH1 ASNS ATL1 ATP13A2 ATP2B3 ATP6AP2 ATP7A ATXN3 B4GALNT1 BAG3
BCS1L BSCL2 C19orf12 C9orf72 CACNA1A CFHR5 CFL2 CHKB CHMP2B CHRNB1 CHRNE CLCN5 CLN8 COASY COCH COL4A3 COL4A4 COL4A5 COL6A1 COL6A2 COL6A3 COQ6 COQ8B COX10 COX15
CRYAB CSF1R CTC1 CTSF CYP7B1 DARS1 DARS2 DCTN1 DDHD1 DDHD2 DES DGKE DIABLO DNA2 DNAJB2 DNAJB6 DNAJC5 DNAJC6 DNM2 DNMT1 DPAGT1 DPM1 DYNC1H1 DYSF EEF2
ELP1 EMD EPM2A ERLIN2 FA2H FAN1 FBXO38 FBXO7 FGF14 FHL1 FKTN FLNC FLVCR1 FN1 FOXRED1 FTL FZD4 GAN GARS1 GBA2 GBE1 GDAP1 GJB1 GNAS GNB4
GNS GOSR2 GRHL2 GRM1 GRN HEPACAM HINT1 HK1 HNRNPDL HOXB1 HSPB1 HSPB3 HSPD1 ILDR1 INF2 ITPR1 KBTBD13 KCNC3 KCND3 KCNQ4 KCNT1 KCTD7 KIF1A KIF1B KIF1C
KIF5A KRT12 KRT3 LEMD3 LMNA LMNB1 LRBA LRRK2 LRSAM1 MECP2 MED17 MFN2 MFSD8 MGME1 MOCS1 MOCS2 MPV17 MPZ MRE11 MTAP MTPAP MTRFR MUSK MYH14 MYH7
MYO1E MYOT NALCN NBEAL2 NDUFA10 NDUFA12 NDUFA2 NDUFA9 NDUFAF2 NDUFAF6 NDUFS3 NDUFS4 NDUFS7 NDUFS8 NHLRC1 NIPA1 NOL3 NOP56 NPHS1 NPHS2 PABPN1 PANK2 PARK7 PDE8B PDGFB
PDK3 PDYN PIK3R5 PINK1 PLA2G6 PLCE1 PLEC PLEKHG5 PLP1 PMP22 PNPLA2 PNPLA6 POLG POLG2 POLR3A POMGNT1 POMT1 PRICKLE1 PRICKLE2 PRKCG PRKRA PRNP PRX PSEN1 RAPSN
RARS2 REEP2 RETREG1 RNASET2 RRM2B RTN2 RUBCN RYR1 SBF1 SCARB2 SDHA SELENON SETX SFTPB SGCA SGCG SIGMAR1 SLC12A6 SLC20A2 SLC25A4 SLC33A1 SLC34A2 SLC52A2 SLC52A3 SLC5A7
SLC6A3 SMAD9 SMN1 SNCA SOST SPAST SPG11 SPTBN2 STIM1 SURF1 SYNJ1 SYT14 TARDBP TBC1D24 TBP TEAD1 TFG TGM6 TIA1 TK2 TMEM43 TPP1 TREX1 TRIM32 TRPV4
TTN TTR TUBB4A TWNK TYMP UCHL1 UMOD VLDLR VPS13A VRK1 WASHC5 WNK1 WT1 YARS2 ZFYVE26 ZNF592

Gene set: pace of progression
Link: http://compbio.charite.de/hpoweb/showterm?id=HP:0003679
